microRNA set: Arrhythmias
Species: Rattus norvegicus
Database: miEAA, MNDR precursor

microRNAs (1):
- rno-mir-1
